Set: concentrating
Species: Homo sapiens
Database: Harmonizome dataset GeneRIF Biological Term Annotations
Set type: biological term
Association: gene-biological term associations from literature-supported statements describing functions of genes
Measurement: association by literature curation

Genes (9):
AQP2, AVP, BRD4, ESR1, HSPA4, MCHR1, TP53BP1, TRIM28, ZYX
